Organism: Gallus gallus
Source: Gene Ontology annotations
Aspect: cellular component
Evidence codes: IBA biological aspect of ancestor; IEA electronic annotation

Genes annotated directly (2):
- LOC107050955 (plectin-like): is active in, IBA
- DST (dystonin): is active in, IBA | located in, IEA

Genes annotated directly: located in, IEA (4):
- COL17A1 (collagen type XVII alpha 1 chain)
- ERBIN (erbb2 interacting protein)
- ITGA6 (integrin subunit alpha 6)
- LOC121109863 (microtubule-actin cross-linking factor 1-like)

GO term: hemidesmosome
A cell-substrate junction (attachment structure) found in epithelial cells that links intermediate filaments to extracellular matrices via transmembrane complexes. In vertebrates, hemidesmosomes mediate contact between the basal side of epithelial cells and the basal lamina. In C. elegans, hemidesmosomes connect epithelial cells to distinct extracellular matrices on both the apical and basal cell surfaces.
Identifier: GO:0030056
Parent terms: is a cell-substrate junction
